Organism: Homo sapiens
Source: miEAA, miRPathDB GO Biological process mature

microRNAs (1):
hsa-miR-9-5p

microRNA set: negative regulation of hair cycle
